Gene set: PMC2882232__F2
Species: Homo sapiens
Database: Harmonizome dataset PFOCR Pathway Figure Associations 2023
Description: Simplified representation of oncogenic signaling cascades in pancreatic cancer (Pathway Figure Optical Character Recognition, )
Study: PMC2882232
Link: https://pfocr.wikipathways.org/figures/PMC2882232__F2.html
Set type: pathway

Genes (12):
SMAD4, EGFR, MTOR, IGF1R, LRP6, CCK, HGF, MET, SRC, GSKIP, PTEN, APC
